STXBP2
Homo sapiens, miEAA, miRTarBase mature

microRNAs (45):
hsa-miR-7844-5p hsa-miR-3613-3p hsa-miR-6789-3p hsa-miR-1248 hsa-miR-143-5p hsa-miR-6881-3p hsa-miR-6875-3p hsa-miR-33a-5p hsa-miR-138-2-3p hsa-miR-877-3p hsa-miR-6499-3p hsa-miR-3674 hsa-miR-3652 hsa-miR-504-3p hsa-miR-4638-5p hsa-miR-33b-5p hsa-miR-1304-3p hsa-miR-607 hsa-miR-5693 hsa-miR-374b-5p hsa-miR-200a-3p hsa-miR-122-5p hsa-miR-1307-3p hsa-miR-205-3p hsa-miR-4449
hsa-miR-155-5p hsa-miR-4778-3p hsa-miR-2276-3p hsa-miR-365a-3p hsa-miR-532-5p hsa-miR-141-3p hsa-miR-4480 hsa-miR-4430 hsa-miR-6780a-3p hsa-miR-5581-5p hsa-miR-365b-3p hsa-miR-4284 hsa-miR-7111-3p hsa-miR-6890-3p hsa-miR-130b-5p hsa-miR-374a-5p hsa-miR-4297 hsa-miR-6741-3p hsa-miR-5698 hsa-miR-3135b
